respiratory metabolism: decreased
Nakaseomyces glabratus CBS 138, Candida Genome Database phenotype annotations

Growth with energy derived from respiration; growth on a non-fermentable carbon source. Examples of non-fermentable carbon sources include glycerol, ethanol, and lactate.

Genes whose perturbation gives this phenotype (4):
- PGS1 (CDP-diacylglycerol--glycerol-3-phosphate 3-phosphatidyltransferase): null, haploid, classical genetics PMID:18343926
- PET117 (Pet117p): null, haploid, classical genetics, respiratory-deficient "petite" mutants PMID:20381373
- CST6 (Cst6p): null, haploid, classical genetics, demonstrated by growth on glycerol that forces respiration PMID:39714155
- UPC2A: null, haploid, classical genetics, demonstrated by growth on glycerol that forces respiration PMID:39714155
